# supernumerary

Organism: Homo sapiens
Source: Harmonizome dataset GeneRIF Biological Term Annotations
Set type: biological term
Association: gene-biological term associations from literature-supported statements describing functions of genes
Measurement: association by literature curation

Genes (20):
- ERBB2 (erb-b2 receptor tyrosine kinase 2)
- CDKN1C (cyclin dependent kinase inhibitor 1C)
- MAP2K4 (mitogen-activated protein kinase kinase 4)
- AMH (anti-Mullerian hormone)
- DIDO1 (death inducer-obliterator 1)
- NDUFA12 (NADH:ubiquinone oxidoreductase subunit A12)
- BRCA1 (BRCA1 DNA repair associated)
- APC (APC regulator of Wnt signaling pathway)
- NDUFA3 (NADH:ubiquinone oxidoreductase subunit A3)
- MDM2 (MDM2 proto-oncogene)
- MECOM (MDS1 and EVI1 complex locus)
- PLK4 (polo like kinase 4)
- RB1 (RB transcriptional corepressor 1)
- TP53 (tumor protein p53)
- CREB3L2 (cAMP responsive element binding protein 3 like 2)
- NDUFA5 (NADH:ubiquinone oxidoreductase subunit A5)
- RUNX2 (RUNX family transcription factor 2)
- UBE2C (ubiquitin conjugating enzyme E2 C)
- PAX6 (paired box 6)
- TP63 (tumor protein p63)
